dystonia, early-onset, and/or spastic paraplegia
Homo sapiens, GenCC gene-disease validity submissions

Identifier: MONDO:0859215

Genes (1):
- ATP5MC3 (ATP synthase membrane subunit c locus 3): moderate (autosomal dominant, Ambry Genetics); strong (autosomal dominant, PanelApp Australia) PMID:34636445 PMID:34954817
